Organism: Gallus gallus
Source: Gene Ontology annotations
Aspect: biological process
Evidence codes: IBA biological aspect of ancestor; IDA direct assay; IEA electronic annotation; IGI genetic interaction

Genes annotated directly (5):
- CASP6 (caspase 6): involved in, IGI with CASP6 PMID:11953316
- VPS54 (VPS54 subunit of GARP complex): involved in, IEA
- DFFB: involved in, IEA; IBA
- REL (REL proto-oncogene, NF-kB subunit): involved in, IDA PMID:9372964
- DNASE1L3 (deoxyribonuclease 1 like 3): involved in, IBA; IEA

Genes annotated directly: involved in, IBA (4):
- DICER1 (dicer 1, ribonuclease III)
- DNASE2B (deoxyribonuclease 2 beta)
- ENDOG (endonuclease G)
- EXOG (exo/endonuclease G)

GO term: apoptotic DNA fragmentation
The cleavage of DNA during apoptosis, which usually occurs in two stages: cleavage into fragments of about 50 kbp followed by cleavage between nucleosomes to yield 200 bp fragments.
Identifier: GO:0006309
Synonyms: DNA catabolic process during apoptosis; DNA catabolism during apoptosis; DNA fragmentation involved in apoptotic nuclear change; endonucleolytic DNA catabolic process involved in apoptosis
Parent terms: is a DNA catabolic process; part of apoptotic nuclear changes
